Gene set: intraciliary transport (GO:0042073)
Species: Caenorhabditis elegans
Database: WormEnrichr library Coexpression Predicted GO Biological Process 2018
Set type: genes predicted for the term from their co-expression with genes already linked to it

Genes (200):
abch-1, abts-3, acr-12, acr-14, acr-2, acy-1, aptf-1, arl-3, ast-1, atgp-1, B0198.3, B0205.4, bbs-1, bbs-2, bbs-8, bro-1, bug-1, bus-17, bus-18, C56G2.4, calf-1, cav-2, ccep-290, cdkl-1, ceh-22,
ceh-28, ceh-31, ceh-34, ceh-48, ceh-6, ces-1, che-11, che-12, che-13, che-2, che-3, cka-2, clhm-1, cmk-1, col-105, cpna-5, cup-4, dac-1, daf-10, daf-19, dep-1, dhhc-11, dma-1, dyf-1, dyf-18,
dyf-2, dyf-6, egl-30, egl-38, ehn-3, ets-5, exc-5, exc-7, F09G8.5, F10E7.9, F26E4.3, F47G4.4, F48F7.3, fax-1, fmi-1, galt-1, gcy-32, gcy-33, gcy-36, gcy-8, glr-1, glr-5, glr-8, gly-12, gsa-1,
his-41, hlh-13, hlh-15, hlh-6, ift-139, ift-20, ift-74, ift-81, ifta-1, ifta-2, ikb-1, inpp-1, ins-6, jbts-14, jkk-1, jnk-1, K07C11.10, kap-1, kin-29, lad-2, ldb-1, lgc-14, lgc-20, lgc-23, lgc-25,
lgc-26, lgc-27, lgc-28, lgc-38, lgc-39, lgc-4, lim-4, lim-7, lin-11, lin-31, lin-44, lpr-1, lpr-4, lpr-6, mab-21, mab-9, madd-4, mapk-15, marc-4, mcp-1, mdl-1, mec-3, mec-7, mig-17, mks-1,
mks-2, mks-3, mks-5, mks-6, mksr-1, mksr-2, mls-1, mps-2, nab-1, nhr-258, nmgp-1, nphp-1, nphp-4, osm-1, osm-12, osm-5, osm-6, pag-3, pha-2, phy-4, plx-2, ptb-1, ptp-3, R07B7.9, rbf-1,
rgs-1, rgs-3, rhgf-2, ric-19, ric-3, rrc-1, sad-1, ser-2, sfrp-1, sgn-1, slo-1, sol-1, srh-127, stn-1, strm-1, sup-9, syd-1, syg-1, sym-2, T09F5.1, tag-180, tba-6, tbc-18, tbx-2, tmem-218,
tmem-231, ttx-1, twf-2, twk-11, twk-31, twk-35, twk-43, unc-115, unc-14, unc-3, unc-30, unc-36, unc-38, unc-41, unc-42, unc-43, unc-6, unc-86, vab-3, vps-25, W09D10.5, xbx-1, Y57G11C.22, Y71F9AR.2, ZK792.7
